Gene set: Bulbar palsy
Species: Homo sapiens
Database: Enrichr library DisGeNET
Set type: genes associated with a disease
Resource: https://www.disgenet.org

Genes (26):
- ABCD1 (ATP binding cassette subfamily D member 1)
- ACTA1 (actin alpha 1, skeletal muscle)
- AR (androgen receptor)
- ARSA (arylsulfatase A)
- ATXN1 (ataxin 1)
- CHAT (choline O-acetyltransferase)
- CHCHD10 (coiled-coil-helix-coiled-coil-helix domain containing 10)
- CHRNA1 (cholinergic receptor nicotinic alpha 1 subunit)
- CHRNE (cholinergic receptor nicotinic epsilon subunit)
- COL13A1 (collagen type XIII alpha 1 chain)
- DES (desmin)
- DOK7 (docking protein 7)
- GSN (gelsolin)
- LMOD3 (leiomodin 3)
- MATR3 (matrin 3)
- MYH7 (myosin heavy chain 7)
- NEB (nebulin)
- RYR1 (ryanodine receptor 1)
- SELENON (selenoprotein N)
- SLC52A2 (solute carrier family 52 member 2)
- SLC52A3 (solute carrier family 52 member 3)
- SLC5A7 (solute carrier family 5 member 7)
- SQSTM1 (sequestosome 1)
- TBK1 (TANK binding kinase 1)
- TPM2 (tropomyosin 2)
- TPM3 (tropomyosin 3)
